Compound: RG7129
Species: Homo sapiens
Database: Probes & Drugs

Targets (8):
- PSEN2 (presenilin 2): biochemical pActivity 7.52
- PSENEN (presenilin enhancer, gamma-secretase subunit): biochemical pActivity 7.52
- APH1B (aph-1B gamma-secretase subunit): biochemical pActivity 7.52
- BACE1 (beta-secretase 1): inhibitor; biochemical pActivity 7.52; cellular pActivity 7.68
- PSEN1 (presenilin 1): biochemical pActivity 7.52
- BACE2 (beta-secretase 2): inhibitor; biochemical pActivity 7.4
- NCSTN (nicastrin): biochemical pActivity 7.52
- APH1A (aph-1A gamma-secretase subunit): biochemical pActivity 7.52
